Gene list: Ectodermal dysplasia-skin fragility syndrome ORPHA:158668
Species: Homo sapiens
Database: Enrichr library Orphanet Augmented 2021
Set type: genes associated with a disease
Resource: http://www.orphadata.org/

Genes (101):
- GPR87 (G protein-coupled receptor 87)
- GJB3 (gap junction protein beta 3)
- LGALS7B (galectin 7B)
- S100A2 (S100 calcium binding protein A2)
- SEMA3F (semaphorin 3F)
- ARHGEF37 (Rho guanine nucleotide exchange factor 37)
- LCE3D (late cornified envelope 3D)
- SERPINB4 (serpin family B member 4)
- DSG3 (desmoglein 3)
- CLCA2 (chloride channel accessory 2)
- SLURP1 (secreted LY6/PLAUR domain containing 1)
- TACSTD2 (tumor associated calcium signal transducer 2)
- SERPINB5 (serpin family B member 5)
- SPRR2D (small proline rich protein 2D)
- KRT14 (keratin 14)
- GRHL2 (grainyhead like transcription factor 2)
- ABCA12 (ATP binding cassette subfamily A member 12)
- GJB5 (gap junction protein beta 5)
- TP63 (tumor protein p63)
- CALML3 (calmodulin like 3)
- RAET1L (retinoic acid early transcript 1L)
- KLK5 (kallikrein related peptidase 5)
- KRT5 (keratin 5)
- HR (HR lysine demethylase and nuclear receptor corepressor)
- SDR16C5 (short chain dehydrogenase/reductase family 16C member 5)
- S100A14 (S100 calcium binding protein A14)
- KRT16 (keratin 16)
- KRT6A (keratin 6A)
- ANO1 (anoctamin 1)
- GJB4 (gap junction protein beta 4)
- SFN (stratifin)
- SPRR1A (small proline rich protein 1A)
- PGLYRP3 (peptidoglycan recognition protein 3)
- DUOXA1 (dual oxidase maturation factor 1)
- COL17A1 (collagen type XVII alpha 1 chain)
- LRATD1 (LRAT domain containing 1)
- LGALS7 (galectin 7)
- PKP1 (plakophilin 1)
- LAMA3 (laminin subunit alpha 3)
- EPN3 (epsin 3)
- SPRR2E (small proline rich protein 2E)
- ITGB6 (integrin subunit beta 6)
- ITGB4 (integrin subunit beta 4)
- CRCT1 (cysteine rich C-terminal 1)
- PPL (periplakin)
- EVPL (envoplakin)
- LY6D (lymphocyte antigen 6 family member D)
- NECTIN4 (nectin cell adhesion molecule 4)
- GRHL3 (grainyhead like transcription factor 3)
- RAB25 (RAB25, member RAS oncogene family)
- ZNF750 (zinc finger protein 750)
- SACK1B (scaffolding CK1 anchoring protein B)
- KRTDAP (keratinocyte differentiation associated protein)
- SDR9C7 (short chain dehydrogenase/reductase family 9C member 7)
- PRSS22 (serine protease 22)
- KRT6C (keratin 6C)
- ESRP1 (epithelial splicing regulatory protein 1)
- SCEL (sciellin)
- RHOD (ras homolog family member D)
- SCNN1B (sodium channel epithelial 1 subunit beta)
- IGFL1 (IGF like family member 1)
- IL20RA (interleukin 20 receptor subunit alpha)
- IRF6 (interferon regulatory factor 6)
- SBSN (suprabasin)
- FGFBP1 (fibroblast growth factor binding protein 1)
- KRT78 (keratin 78)
- KRT15 (keratin 15)
- TRIM29 (tripartite motif containing 29)
- PKP3 (plakophilin 3)
- WFDC5 (WAP four-disulfide core domain 5)
- KRT16P6 (keratin 16 pseudogene 6)
- KRT17 (keratin 17)
- CWH43 (cell wall biogenesis 43 C-terminal homolog)
- KRT6B (keratin 6B)
- SPINK5 (serine peptidase inhibitor Kazal type 5)
- TMPRSS11E (transmembrane serine protease 11E)
- SERPINB13 (serpin family B member 13)
- SYT8 (synaptotagmin 8)
- CDSN (corneodesmosin)
- RBBP8NL (RBBP8 N-terminal like)
- OVOL1 (ovo like transcriptional repressor 1)
- SPRR2A (small proline rich protein 2A)
- PROM2 (prominin 2)
- LAD1 (ladinin 1)
- S100A7 (S100 calcium binding protein A7)
- SPRR1B (small proline rich protein 1B)
- ALDH3B2 (aldehyde dehydrogenase 3 family member B2)
- KPRP (keratinocyte proline rich protein)
- SLC10A6 (solute carrier family 10 member 6)
- SERPINB3 (serpin family B member 3)
- RNASE7 (ribonuclease A family member 7)
- ADGRF4 (adhesion G protein-coupled receptor F4)
- LAMC2 (laminin subunit gamma 2)
- FOXN1 (forkhead box N1)
- RPTN (repetin)
- CDH3 (cadherin 3)
- FAM25A (family with sequence similarity 25 member A)
- IVL (involucrin)
- CALML5 (calmodulin like 5)
- FXYD3 (FXYD domain containing ion transport regulator 3)
- C6orf132 (chromosome 6 open reading frame 132)
